Organism: Homo sapiens
Source: Harmonizome dataset Pathway Commons Protein-Protein Interactions
Set type: interacting protein
Association: protein-protein associations from low-throughput or high-throughput protein-protein interaction data
Measurement: association by data aggregation

Genes (3):
HNF4A, OPRK1, OPRM1

Gene list: GJA4
gap junction protein, alpha 4, 37kDa. This gene encodes a member of the connexin gene family. The encoded protein is a component of gap junctions, which are composed of arrays of intercellular channels that provide a route for the diffusion of low molecular weight materials from cell to cell. Mutations in this gene have been associated with atherosclerosis and a higher risk of myocardial infarction. [provided by RefSeq, Jul 2008] (NCBI Entrez Gene Database, 2701)
Link: http://www.ncbi.nlm.nih.gov/gene/2701
